# negative regulation of action potential

Organism: Bos taurus
Source: Gene Ontology annotations
Aspect: biological process
Evidence codes: ISS sequence or structural similarity

Any process that stops, prevents, or reduces the frequency, rate or extent of action potential creation, propagation or termination. This typically occurs via modulation of the activity or expression of voltage-gated ion channels.

Genes annotated directly (1):
- SUMO1 (small ubiquitin like modifier 1): involved in, ISS

Identifier: GO:0045759
Synonyms: down regulation of action potential; down-regulation of action potential; downregulation of action potential
Parent terms: is a negative regulation of biological process; is a regulation of action potential
Regulates: negatively regulates action potential
